# protein K48-linked ubiquitination

Organism: Saccharomyces cerevisiae S288C
Source: Gene Ontology annotations
Aspect: biological process
Evidence codes: IDA direct assay

A protein ubiquitination process in which a polymer of ubiquitin, formed by linkages between lysine residues at position 48 of the ubiquitin monomers, is added to a protein. K48-linked ubiquitination targets the substrate protein for degradation.

Genes annotated directly (2):
- HRD1 (E3 ubiquitin-protein ligase HRD1): involved in, IDA (part of ubiquitin-dependent protein catabolic process) PMID:14593114
- UFD2 (ubiquitin-ubiquitin ligase UFD2): involved in, IDA PMID:28165462

Identifier: GO:0070936
Synonyms: protein K48-linked polyubiquitination
Parent terms: is a protein polyubiquitination
